ruffle
Caenorhabditis elegans, Gene Ontology annotations

Projection at the leading edge of a crawling cell; the protrusions are supported by a microfilament meshwork.

Identifier: GO:0001726
Parent terms: is a plasma membrane bounded cell projection; part of cell leading edge
Child terms with annotated genes: ruffle membrane (2)
Aspect: cellular component
Evidence codes: IBA biological aspect of ancestor; IEA electronic annotation

Genes annotated directly (2):
- inpp-1 (Inositol polyphosphate-related phosphatase domain-containing protein): is active in, IBA
- tln-1 (FERM domain-containing protein;I/LWEQ domain-containing protein;Talin central domain-containing protein): located in, IEA

Further genes annotated to more specific terms (2):
plc-3 efa-6
